mmu-miR-770-5p
Mus musculus, DIANA-TarBase v9

Targets supported by HITS-CLIP (2):
Rnf19a, Patl1
